Organism: Homo sapiens
Source: Gene Ontology annotations
Aspect: biological process
Evidence codes: IEA electronic annotation; IMP mutant phenotype

Genes annotated directly (4):
- ABCC11 (ATP binding cassette subfamily C member 11): involved in, IEA
- ABCC4 (ATP binding cassette subfamily C member 4 (PEL blood group)): involved in, IEA
- ABCC5 (ATP binding cassette subfamily C member 5): involved in, IEA
- SLC17A9 (solute carrier family 17 member 9): acts upstream of or within, IMP PMID:18375752

Further genes annotated to more specific terms (7):
LRRC8A, LRRC8B, LRRC8C, LRRC8E, SHOC2, SLC19A1, SLC46A2

GO term: guanine nucleotide transmembrane transport
The process in which a guanyl nucleotide is transported across a membrane.
Identifier: GO:1903790
Synonyms: guanyl nucleotide transmembrane transport
Parent terms: is a guanine nucleotide transport; is a purine-containing compound transmembrane transport; is a nucleotide transmembrane transport
Child terms with annotated genes: cyclic-GMP-AMP transmembrane import across plasma membrane (7)
